Organism: Homo sapiens
Source: Gene Ontology annotations
Aspect: cellular component
Evidence codes: IBA biological aspect of ancestor; ISS sequence or structural similarity

Genes annotated directly (2):
- NOC4L (nucleolar complex associated 4 homolog): part of, IBA
- NOP14 (NOP14 nucleolar protein): part of, ISS; IBA

GO term: Noc4p-Nop14p complex
A heterodimer associated with precursors of the eukaryotic small ribosomal subunit, including the 90S preribosome; involved in small subunit biogenesis.
Identifier: GO:0030692
Synonyms: Nop7 complex; Nop7 subcomplex
Parent terms: is a Noc complex; part of 90S preribosome; part of preribosome, small subunit precursor
